Organism: Bos taurus
Source: Gene Ontology annotations
Aspect: biological process
Evidence codes: IBA biological aspect of ancestor; IEA electronic annotation; ISS sequence or structural similarity

Genes annotated directly (2):
- BMP10 (bone morphogenetic protein 10): involved in, IEA
- LMCD1 (LIM and cysteine rich domains 1): involved in, ISS; IBA; IEA

Further genes annotated to more specific terms (19):
- CAMK2D (calcium/calmodulin dependent protein kinase II delta)
- PRKCA (protein kinase C alpha)
- PARP1 (poly(ADP-ribose) polymerase 1)
- MTPN (myotrophin)
- ATP2B4 (ATPase plasma membrane Ca2+ transporting 4)
- MEF2A (myocyte enhancer factor 2A)
- PDE9A (phosphodiesterase 9A)
- ADRA1A (adrenoceptor alpha 1A)
- SLC9A1 (solute carrier family 9 member A1)
- GLRX3 (glutaredoxin 3)
- TNFRSF1A (TNF receptor superfamily member 1A)
- NOTCH1 (notch receptor 1)
- EDN1 (endothelin 1)
- ADRA1B (adrenoceptor alpha 1B)
- HAND2 (heart and neural crest derivatives expressed 2)
- IGF1 (insulin like growth factor 1)
- GATA5 (GATA binding protein 5)
- CAV3 (caveolin 3)
- P2RX4 (purinergic receptor P2X 4)

GO term: regulation of cardiac muscle hypertrophy
Any process that modulates the rate, frequency or extent of the enlargement or overgrowth of all or part of the heart due to an increase in size (not length) of individual cardiac muscle fibers, without cell division.
Identifier: GO:0010611
Parent terms: is a regulation of muscle hypertrophy; is a regulation of muscle adaptation
Regulates: regulates cardiac muscle hypertrophy
Child terms with annotated genes: positive regulation of cardiac muscle hypertrophy (13); negative regulation of cardiac muscle hypertrophy (8); regulation of cardiac muscle hypertrophy in response to stress (2)
